Organism: Homo sapiens
Source: MSigDB 2026.2.Hs, GO biological process

Members (369):
ABCD1 ABCD2 ACOD1 ADCY7 ADIPOQ AGER AKAP8 ANXA1 ANXA4 APOA1 APOA2 APOD APPL2 ARG1 ARG2 ARRB1 ARRB2 ASB1 ATG12 ATG5 ATP2B1 AXL BANF1 BCL3 BPI
BST2 BTK BTLA BTN2A2 C1QBP C1QTNF3 C5AR2 CACTIN CARD16 CARD17P CARD18 CARD8 CASP3 CCR7 CD200 CD200R1 CD24 CD274 CD33 CD34 CD84 CEACAM1 CHID1 CHRNA7 CIDEA
CLEC4A CMKLR1 CPTP CR1 CRYBA1 CSK CTPS1 CUEDC2 CUL3 CX3CL1 CX3CR1 CYLD DDIT3 DDX56 DEFB114 DHX58 DICER1 DLL1 ELANE ELF4 EPHB2 ERRFI1 EXTL3 EZH2 F2
F2RL1 FBLN1 FCGR2B FFAR1 FFAR4 FN1 FOXJ1 FOXP3 FURIN FXR1 GAS6 GATA6 GBA1 GBP1 GBP7 GHRL GHSR GIT1 GLTPD2 GPATCH3 GPNMB GPR174 GSTP1 HAVCR2 HDAC7
HDAC9 HFE HLA-DRB1 HLA-F HMGB1 HMOX1 HOMER2 HOMER3 IFNA2 IFNB1 IFNG IFNL1 IFT54 IGF1 IKBKB IL10 IL12A IL12B IL13 IL19 IL1A IL1B IL1R2 IL1RAP IL20RA
IL20RB IL23A IL23R IL27RA IL33 IL33R IL36RN IL37 IL4 IL6 IL6R ILRUN INHA INHBA INHBB IRAK3 IRF2 IRGM ITCH JAK2 JAK3 KAT5 KAT8 KLF15 KLF2
KLF4 KLHL22 LAPTM4B LAPTM5 LBP LEF1 LGALS9 LGALS9B LGALS9C LGR4 LILRA4 LILRA5 LILRB1 LILRB4 LTF MACIR MAP2K5 MAPKBP1 MC1R MEFV MIR100 MIR101-1 MIR105-1 MIR106A MIR106B
MIR107 MIR125A MIR125B1 MIR128-1 MIR129-1 MIR130A MIR132 MIR134 MIR135A1 MIR136 MIR140 MIR142 MIR145 MIR146A MIR146B MIR147A MIR149 MIR152 MIR155 MIR15A MIR15B MIR16-1 MIR17 MIR181A2 MIR181C
MIR181D MIR185 MIR192 MIR194-1 MIR195 MIR197 MIR199A1 MIR19A MIR19B1 MIR200B MIR200C MIR203A MIR204 MIR205 MIR206 MIR20A MIR20B MIR21 MIR210 MIR214 MIR215 MIR217 MIR221 MIR222 MIR24-1
MIR26A1 MIR26B MIR27B MIR28 MIR29B1 MIR302A MIR302C MIR302D MIR31 MIR320A MIR338 MIR34A MIR361 MIR365A MIR372 MIR373 MIR378A MIR383 MIR411 MIR488 MIR504 MIR506 MIR520B MIR520C MIR520G
MIR520H MIR590 MIR657 MIR708 MIR766 MIR874 MIR877 MIR920 MIR93 MIR935 MIR98 MIRLET7C MIRLET7F1 MORC3 MPHOSPH8 MUL1 N4BP1 NAV3 NCKAP1L NFKB1 NFKBIA NFKBIL1 NLRC3 NLRP12 NLRP3
NLRP7 NMB NMBR NPLOC4 NPTN NR1H4 OAS1 OAS3 ORM1 OTUD5 OTUD7B PDCD1LG2 PDCD4 PIBF1 PML POMC PPARA PPHLN1 PPM1B PPP1R11 PRKACA PRKCA PRNP PSG9 PTGER4
PTPN11 PTPN22 PTPN6 PTPRC PTPRS PYCARD PYDC2 QKI RAC1 RAD21 RARA RBX1 REL RELA RELB RGCC RNF125 RNF216 RPS6KA4 RPS6KA5 SARS1 SELENOS SERPINB1 SIGIRR SIGLEC1
SIRPA SLAMF1 SLC11A1 SLC2A10 SMAD3 SMAD7 SOCS5 SRGN SSC5D STAT3 SYT11 TASOR2 TBX21 TGFB1 TGFB2 TGFB3 THBS1 TICAM2 TIGIT TLR4 TLR6 TNF TNFAIP3 TNFRSF14 TNFRSF21
TNFSF4 TRAIP TREM2 TRIB2 TRIM27 TSKU TSPO TWSG1 TYROBP UFD1 VSIG4 VSIR XAF1 XCL1 YY1 ZC3H12A ZFP36 ZFPM1 ZNF683

Gene list: GOBP_NEGATIVE_REGULATION_OF_CYTOKINE_PRODUCTION
negative regulation of cytokine production
Exact source: GO:0001818
